# Biliary Tract Neoplasm

Organism: Homo sapiens
Source: Harmonizome dataset DisGeNET Gene-Disease Associations
Set type: disease
Association: gene-disease associations curated from genetic association studies
Measurement: genetic association by data aggregation from genome-wide association and other genetic association studies

A hepatobiliary benign neoplasm located_in the biliary tract. (Human Disease Ontology, DOID_0050625)

Genes (17):
CCK CD44 CDKN2A CLDN4 ELF3 ERBB2 GAST IDH1 IDH2 MGMT MSH2 MUC4 MUC5AC PRKACB PTPN3 RNF43 STK11

Link: https://www.disgenet.org/browser/0/1/0/C0005426
